Compound: DERRUBONE
Species: Homo sapiens
Database: DGIdb

Targets (6):
- CYP3A4 (cytochrome P450 family 3 subfamily A member 4): DTC
- HPGD (15-hydroxyprostaglandin dehydrogenase): DTC
- HSP90AA1 (heat shock protein 90 alpha family class A member 1): DTC
- HSP90AB1 (heat shock protein 90 alpha family class B member 1): DTC
- MAPK1 (mitogen-activated protein kinase 1): DTC
- MAPT (microtubule associated protein tau): DTC
